Set: axon initial segment
Species: Homo sapiens
Database: Harmonizome dataset COMPARTMENTS Curated Protein Localization Evidence Scores
Description: Portion of the axon proximal to the neuronal cell body, at the level of the axon hillock. The action potentials that propagate along the axon are generated at the level of this initial segment. (Gene Ontology, GO_0043194)
Set type: cellular component
Association: protein-cellular component associations by integrating evidence from manual literature curation
Measurement: association by literature curation

Genes (11):
- NFASC (neurofascin)
- KCNQ3 (potassium voltage-gated channel subfamily Q member 3)
- KCNQ2 (potassium voltage-gated channel subfamily Q member 2)
- SCN8A (sodium voltage-gated channel alpha subunit 8)
- ANK3 (ankyrin 3)
- SPTBN4 (spectrin beta, non-erythrocytic 4)
- BIN1 (bridging integrator 1)
- NRCAM (neuronal cell adhesion molecule)
- CCK (cholecystokinin)
- CAMK2D (calcium/calmodulin dependent protein kinase II delta)
- SCN1A (sodium voltage-gated channel alpha subunit 1)
